Organism: Homo sapiens
Source: Harmonizome dataset DISEASES Text-mining Gene-Disease Association Evidence Scores 2025
Set type: disease
Association: gene-disease associations from automated text-mining of biomedical literature
Measurement: association by text-mining

Genes (46):
G6PD, H6PD, LY6G6D, HP, ACP1, GPX2, GPX3, GPX6, GPX8, GPX5, GPX7, PGD, NMRAL1, CTRB2, CTRB1, TAS2R4, GSR, CLIC2, PRDX2, ALB, TMLHE, TAS2R14, ODR4, CRYZ, TXN,
SLC9A7, TAS2R42, CYB5R5, ZNF697, TAS2R60, CYB5R3, GRHPR, PAH, TAS2R7, CYB5R4, OPHN1, EPB41, TAS2R30, HBB, CYB5R2, CYB5R1, BNC2, RAB39B, GALC, SLC9A6, MYL10

Set: Favism
